Organism: Mus musculus
Source: MSigDB 2026.2.Mm, Mammalian Phenotype Ontology

Members (455):
1700010I14Rik, Abca9, Abhd17b, Acadsb, Acat1, Acox1, Adamts7, Adcy2, Adcy8, Adcyap1, Adcyap1r1, Adgrl3, Adprm, Ajap1, Akap5, Akr1c14, Akr1c19, Aldoa, Anks1, Ano2, Antkmt, Ap3s2, Ap4e1, Apba2, Arap3,
Arhgap11a, Arhgef10, Arih1, Arvcf, Arx, Asf1a, Aspa, Atp1a3, Atp1b3, Atp2b1, Atp2b3, Atp6v1b2, Auts2, Avpr1a, B3galt2, B3gnt2, Bace1, Bbs4, Bcas1, Bmp4, Bpifa2, Brinp1, C1ql3, C3, Cacna1b,
Camk2a, Camk2b, Camk4, Cbr3, Ccdc28a, Cckbr, Ccr8, Cdh11, Cdip1, Cdkl5, Cep85l, Cep89, Cep95, Cers5, Chl1, Chrna7, Chrnb2, Chst10, Chst14, Chst8, Clcn1, Clcn6, Cldn12, Cnih1, Cnot7,
Cnp, Cnr1, Comt, Cops7a, Cpne5, Crebbp, Crebrf, Crem, Crhr1, Cry1, Csf2rb, Csgalnact1, Csk, Csnk2a2, Cttn, Cttnbp2nl, Cxxc4, Cyb5d2, Cystm1, D130043K22Rik, D5Ertd579e, Dagla, Dalrd3, Dapl1, Dcaf10,
Dcaf11, Ddr1, Defb1, Dennd1a, Dgkh, Dgkq, Disc1, Dlg4, Dlgap4, Dnajb3, Dnajc12, Dock4, Drd2, Drd3, Dsc3, Dsg1c, Dtnbp1, Dusp1, Dynll2, Ecpas, Ehmt1, Elfn1, Elfn2, Elmod1, Ensa,
Epb41l1, Epha3, Evi5l, Exph5, Faah, Fam168a, Fam171a2, Fam3d, Fbn2, Fbxo28, Fcho1, Fgd5, Fgf10, Fgf12, Fmr1, Fndc9, Fos, Fosb, Fscn1, Fubp1, Fyco1, Fzd1, Gabrd, Garem2, Git1,
Glo1, Gnao1, Gnb1, Gnb2, Gnb4, Gnpat, Gpr101, Gpr158, Gpr52, Gpr83, Gpr88, Gria1, Grik3, Grin2a, Grin2b, Grm7, Grp, Gt(ROSA)26Sor, Gtf2ird1, Hgsnat, Hirip3, Hjv, Hoga1, Hpdl, Hprt1,
Hrh3, Htr1b, Htr2a, Igf2bp1, Ikzf4, Il1r1, Il1rl2, Il9r, Ilkap, Iqsec3, Irgm2, Irx1, Itpr3, Jak3, Jakmip1, Jakmip2, Kalrn, Kbtbd7, Kcnd3, Kcne1, Kcnf1, Kcnj11, Kcnj3, Kcnj6, Kcnt1,
Kdm3a, Kdm5c, Keg1, Kif1b, Kif3b, Krtcap2, Lamtor4, Lcn2, Lemd3, Leprotl1, Lgi4, Lhpp, Lima1, Lmo1, Lmtk3, Lpar5, Lpar6, Lrfn5, Lrit3, Lrrc15, Lrrc4b, Lrrtm1, Lsamp, M6pr, Macrod2,
Mapk8ip2, Mapt, Mchr1, Mecp2, Metap1, Mettl23, Mettl5, Milr1, Mmaa, Mmp16, Mmp24, Mplkip, Msx1, Mto1, Myg1, Myh1, Myo3a, Myo6, Myt1l, Napb, Nars2, Nav2, Ncald, Ncf1, Ncoa2,
Ndst3, Ndufv3, Nedd4, Negr1, Neil2, Ngfr, Nhlrc1, Nin, Nisch, Nlgn3, Nlrp6, Nod2, Nol4, Nos2, Npas3, Npc1, Nptn, Npy2r, Nr1d1, Nr2f1, Nrsn1, Nsf, Nsun5, Ntrk1, Nucb1,
Nup54, Nwd2, Ofcc1, Ophn1, Osbpl8, Otogl, Panx1, Pcdh18, Pcdh20, Pcif1, Pcsk1n, Pdcd6ip, Pde4b, Pdss2, Pdyn, Pdzd8, Phf8, Pitx3, Pkia, Plat, Plin4, Plppr5, Pogz, Postn, Prep,
Prkag2, Prkcg, Prkcz, Prpf6, Prr15l, Prss8, Psap, Psmc6, Ptms, Ptp4a3, Ptpra, Pudp, Pxdn, Rab11fip3, Rab11fip4, Rab6b, Rag1, Rap2b, Rasgef1b, Rassf10, Rbfox3, Rer1, Rgp1, Rimoc1, Rln3,
Rnf10, Rnf148, Rnf20, Robo1, Rsad2, Rsbn1l, Rundc3a, Rxfp3, S100a1, Sacm1l, Samd11, Sart1, Sbf1, Sbspon, Scamp5, Scg5, Scn2a, Sdha, Septin5, Sf3b3, Sgsm3, Shank3, Shisa4, Slc10a4, Slc22a3,
Slc25a18, Slc25a44, Slc26a10, Slc4a10, Slc6a6, Slitrk2, Smg9, Smim20, Snap91, Snx6, Sox14, Sox18, Spock3, Srp72, Ssu72, St3gal5, Strbp, Strc, Strn3, Strn4, Stx16, Stx1a, Stx6, Stxbp5l, Sulf2,
Svbp, Syn3, Syncrip, Syngap1, Synpo, Tac1, Tacr1, Tafa1, Tbc1d30, Tbr1, Tcf4, Tdo2, Tenm1, Tenm4, Tent4a, Tgds, Thoc2, Tiprl, Tlr3, Tmem151b, Tmem184b, Tmem201, Tmem216, Tmem240, Tmem60,
Tmod2, Tmsb4x, Tnc, Tnrc6b, Tomt, Tpgs2, Tppp, Trak2, Trank1, Trhr2, Trim33, Trim47, Trmt44, Trpc4, Trpc5, Trpv1, Try10, Tsc1, Tspan13, Tuba1a, Tube1, Ube3a, Vac14, Vamp2, Vldlr,
Vps13c, Vrk1, Vrk3, Vti1a, Wasf1, Wdr64, Wscd2, Xylt1, Ywhaz, Zbtb12, Zbtb20, Zbtb32, Zbtb43, Zbtb5, Zc3h7a, Zdhhc7, Zdhhc9, Zfhx2, Zfp212, Zfp281, Zfp42, Zfp512, Zfp521, Zfp60, Zfp710,
Zfp804a, Zfyve19, Zhx3, Zpld1, Zswim6

Gene set: MP_DECREASED_ANXIETY_RELATED_RESPONSE
when compared to controls, subjects exhibit fewer responses thought to be indicative of anxiety in behavioral tests
Exact source: MP:0001364
